fak
Homo sapiens, Harmonizome dataset GeneRIF Biological Term Annotations

Set type: biological term
Association: gene-biological term associations from literature-supported statements describing functions of genes
Measurement: association by literature curation

Genes (223):
PTGS2, WASL, ICAM1, CASP3, INPP5D, APP, ACP1, ITGB1, MYL2, PTPN23, SKP2, PAK1, GNAI1, ECSCR, P2RX7, ITGA5, RASA1, ADAM15, MAPK3, ITGB5, PTK2, PTK2B, LCN2, CASP8, ITGA2B,
VIM, GDF9, MAPK14, PNKD, MAVS, ITGB4, CXCR1, RACK1, NAPA, CA3, GRP, COL1A1, STARD3, ENDOG, SDCBP, MYCN, AKT1, SHC1, STAT3, TM4SF5, DAPK2, SPHK1, BRCA1, COL4A1, CCN2,
SMAD3, MAPK7, STEAP4, TIRAP, NOTCH1, FYN, CCN3, CD24, EFNA1, IL2, AGT, MMP16, EGFR, RRAS, CCN1, IRS2, CRIM1, PLAUR, ACTA2, DUSP22, PARD3, TIMP1, TGFB1, VHL, VEGFA,
TNC, ITGB3, MTOR, ITGA6, RPSA, ESR1, ITGB2, DAPK1, IGF1, JAK1, CAPN2, CXCR4, CCND1, MIR708, DLC1, CAP1, ITGA2, ITGA3, CDC42, STAP2, TNFSF10, LCK, CCN4, CCL2, ROCK1,
CIB1, NEDD9, TNS1, TP63, NET1, ADCYAP1, EMP2, ABL1, PTPN11, CDKN1B, ILK, STK11, CSPG4, MMP13, VTN, STK25, PXN, YWHAE, GNB1, PTGER1, SOCS3, EZR, MAPK1, RHOA, PRKCA,
NCOA3, ITGA4, HAS1, CASS4, JAK2, ECE1, SPP1, RIPK1, EDN1, CD44, RHOC, NFKB1, MMP9, ALOX5, IGF1R, KLF8, FGFR2, CXCL8, ERBB2, MAPK8, TRIM72, CSK, CFLAR, CXCR2, CBL,
NANOG, BSG, RET, VEGFC, ATP2B4, AGAP2, FAS, CDH5, TLN1, GSK3B, BMX, FN1, RRM1, BMP4, EPHA2, CTTN, FUT3, MET, CDH2, MMP14, PTPN21, ARHGAP35, SP1, ITGAV, PIK3CG,
CDCP1, NF2, MYD88, POSTN, NDEL1, PTEN, ZG16B, IL32, CD4, EGF, ELK1, BCAR1, CDKN1A, RNF2, CFL1, ZNF592, DDX53, GRB2, EGFL7, SRC, G3BP1, BCL2L1, FGF7, EZH2, STAT1,
PTPN12, INS, CDH1, TMPRSS6, RAC1, MMP2, HSPB2, NRP1, RPS6KB1, FAP, KDR, HMMR, MIR34A, UNC5C, VCAM1, GRB7, NISCH, NR1H4, OLR1, TP53, FGF2, LYN, OLA1
